Organism: Homo sapiens
Source: miEAA, miRBase Seed family mature

microRNAs (2):
hsa-miR-326, hsa-miR-330-5p

microRNA set: CUCUGGG
